increased oxygen consumption
Mus musculus (genes given as human orthologs), Harmonizome dataset MPO Gene-Phenotype Associations

greater than the normal rate at which oxygen enters the blood from alveolar gas; this is equal in the steady state to the consumption of oxygen by tissue metabolism throughout the body (Mammalian Phenotype Ontology, MP_0005289)

Link: http://www.informatics.jax.org/searches/Phat.cgi?id=MP:0005289
Set type: phenotype
Association: gene-phenotype associations from phenotyping studies of knockout mice
Measurement: association by various assays depending on phenotype

Genes (93):
- ABCG1 (ATP binding cassette subfamily G member 1)
- MGLL (monoglyceride lipase)
- PNRC2 (proline rich nuclear receptor coactivator 2)
- CAV1 (caveolin 1)
- HIF1AN (hypoxia inducible factor 1 subunit alpha inhibitor)
- CBX1 (chromobox 1)
- SLC27A5 (solute carrier family 27 member 5)
- CHD7 (chromodomain helicase DNA binding protein 7)
- HBA1 (hemoglobin subunit alpha 1)
- PPARGC1A (PPARG coactivator 1 alpha)
- PASK (PAS domain containing serine/threonine kinase)
- AGPAT2 (1-acylglycerol-3-phosphate O-acyltransferase 2)
- NSUN2 (NOP2/Sun RNA methyltransferase 2)
- CNOT3 (CCR4-NOT transcription complex subunit 3)
- MINDY1 (MINDY lysine 48 deubiquitinase 1)
- WDR47 (WD repeat domain 47)
- CIDEB (cell death inducing DFFA like effector b)
- TMPRSS15 (transmembrane serine protease 15)
- C1QBP (complement C1q binding protein)
- GNAS (GNAS complex locus)
- CPAP (centrosome assembly and centriole elongation protein)
- IFITM1 (interferon induced transmembrane protein 1)
- ACOT11 (acyl-CoA thioesterase 11)
- USH1C (USH1 protein network component harmonin)
- RAD18 (RAD18 E3 ubiquitin protein ligase)
- TLR4 (toll like receptor 4)
- PMCH (pro-melanin concentrating hormone)
- CREBBP (CREB binding lysine acetyltransferase)
- LGALS12 (galectin 12)
- SIK3 (SIK family kinase 3)
- DLG2 (discs large MAGUK scaffold protein 2)
- NCOA3 (nuclear receptor coactivator 3)
- SLC25A25 (solute carrier family 25 member 25)
- SLC38A10 (solute carrier family 38 member 10)
- BLOC1S1 (biogenesis of lysosomal organelles complex 1 subunit 1)
- ACACB (acetyl-CoA carboxylase beta)
- KCNJ11 (potassium inwardly rectifying channel subfamily J member 11)
- ADIPOQ (adiponectin, C1Q and collagen domain containing)
- WHRN (whirlin)
- DGAT1 (diacylglycerol O-acyltransferase 1)
- CDH23 (cadherin related 23)
- LCLAT1 (lysocardiolipin acyltransferase 1)
- MARK4 (microtubule affinity regulating kinase 4)
- SIRT1 (sirtuin 1)
- SLC16A1 (solute carrier family 16 member 1)
- PLIN1 (perilipin 1)
- SAMD4A (sterile alpha motif domain containing 4A)
- AKAP9 (A-kinase anchoring protein 9)
- BAZ1B (bromodomain adjacent to zinc finger domain 1B)
- KMT5B (lysine methyltransferase 5B)
- DOK1 (docking protein 1)
- SERPINE1 (serpin family E member 1)
- KLF3 (KLF transcription factor 3)
- ARRDC3 (arrestin domain containing 3)
- LEP (leptin)
- CRTC3 (CREB regulated transcription coactivator 3)
- VGF (VGF nerve growth factor inducible)
- ACTB (actin beta)
- ACER1 (alkaline ceramidase 1)
- FOXA2 (forkhead box A2)
- PLIN5 (perilipin 5)
- GPR50 (G protein-coupled receptor 50)
- SLC25A21 (solute carrier family 25 member 21)
- RBL1 (RB transcriptional corepressor like 1)
- ZC3HC1 (zinc finger C3HC-type containing 1)
- DNASE1L2 (deoxyribonuclease 1 like 2)
- NOS1 (nitric oxide synthase 1)
- RETREG3 (reticulophagy regulator family member 3)
- MIR378A (microRNA 378a)
- BTK (Bruton tyrosine kinase)
- SCD (stearoyl-CoA desaturase)
- NR2C2 (nuclear receptor subfamily 2 group C member 2)
- NCOR1 (nuclear receptor corepressor 1)
- LIPE (lipase E, hormone sensitive type)
- EPM2A (EPM2A glucan phosphatase, laforin)
- CBL (Cbl proto-oncogene)
- DLG4 (discs large MAGUK scaffold protein 4)
- FTO (FTO alpha-ketoglutarate dependent dioxygenase)
- MOGAT2 (monoacylglycerol O-acyltransferase 2)
- MYSM1 (Myb like, SWIRM and MPN domains 1)
- SERTAD2 (SERTA domain containing 2)
- AKT1 (AKT serine/threonine kinase 1)
- CCDC7 (coiled-coil domain containing 7)
- EIF4EBP1 (eukaryotic translation initiation factor 4E binding protein 1)
- TNKS (tankyrase)
- SLC13A5 (solute carrier family 13 member 5)
- CIDEC (cell death inducing DFFA like effector c)
- FABP3 (fatty acid binding protein 3)
- MYO6 (myosin VI)
- MYO7A (myosin VIIA)
- INS (insulin)
- CES1 (carboxylesterase 1)
- DBN1 (drebrin 1)
